positive regulation of antibacterial peptide production
Canis lupus familiaris, Gene Ontology annotations

Any process that activates or increases the frequency, rate, or extent of antibacterial peptide production.

Identifier: GO:0002803
Synonyms: up regulation of antibacterial peptide production; up-regulation of antibacterial peptide production; upregulation of antibacterial peptide production
Parent terms: is a positive regulation of antimicrobial peptide production; is a regulation of antibacterial peptide production; is a positive regulation of defense response to bacterium
Regulates: positively regulates antibacterial peptide production
Aspect: biological process
Evidence codes: IEA electronic annotation

Genes annotated directly (1):
- KLK7 (kallikrein related peptidase 7): involved in, IEA
